# T53-Cortex Consensus

Organism: Rattus norvegicus
Source: Enrichr library MoTrPAC 2023
Set type: genes responding to endurance training in rat tissues
Resource: https://motrpac-data.org/

Genes (105):
- AABR07006310.1
- AABR07026271.1
- AABR07035375.1
- Arfgef3 (ARFGEF family member 3)
- Arhgap20 (Rho GTPase activating protein 20)
- Arhgap23 (Rho GTPase activating protein 23)
- Arl5b (ARF like GTPase 5B)
- Bcl6 (BCL6, transcription repressor)
- Bcor (BCL6 co-repressor)
- Bmp1 (bone morphogenetic protein 1)
- Btbd8 (BTB domain containing 8)
- C1r (complement C1r)
- C3 (complement C3)
- Cbln3 (cerebellin 3 precursor)
- Cdk17 (cyclin-dependent kinase 17)
- Chchd2l3 (coiled-coil-helix-coiled-coil-helix domain containing protein 2-like 3)
- Cnr1 (cannabinoid receptor 1)
- Coch (cochlin)
- Cox4i1 (cytochrome c oxidase subunit 4i1)
- Ctss (cathepsin S)
- Cxcl12 (C-X-C motif chemokine ligand 12)
- Dusp4 (dual specificity phosphatase 4)
- Eef2 (eukaryotic translation elongation factor 2)
- Efs (embryonal Fyn-associated substrate)
- Egr3 (early growth response 3)
- Egr4 (early growth response 4)
- Fcrl2 (Fc receptor-like 2)
- Fosb (FosB proto-oncogene, AP-1 transcription factor subunit)
- Fth1 (ferritin heavy chain 1)
- Fzd10 (frizzled class receptor 10)
- Gabra6 (gamma-aminobutyric acid type A receptor subunit alpha6)
- Gpr34 (G protein-coupled receptor 34)
- Ifit3 (interferon-induced protein with tetratricopeptide repeats 3)
- Igsf21 (immunoglobin superfamily, member 21)
- Irs2 (insulin receptor substrate 2)
- Klhl22 (kelch-like family member 22)
- Lcp1 (lymphocyte cytosolic protein 1)
- Ldlr (low density lipoprotein receptor)
- Lmo7 (LIM domain 7)
- LOC108348048
- LOC108348096
- Lxn (latexin)
- Midn (midnolin)
- Mrpl41 (mitochondrial ribosomal protein L41)
- Nol8 (nucleolar protein 8)
- Nsmf (NMDA receptor synaptonuclear signaling and neuronal migration factor)
- Opalin (oligodendrocytic myelin paranodal and inner loop protein)
- Padi2 (peptidyl arginine deiminase 2)
- Palm2akap2 (PALM2 and AKAP2 fusion)
- Parm1 (prostate androgen-regulated mucin-like protein 1)
- Pdk4 (pyruvate dehydrogenase kinase 4)
- Pdp1 (pyruvate dehydrogenase phosphatase catalytic subunit 1)
- Phldb1 (pleckstrin homology-like domain, family B, member 1)
- Pkp4 (plakophilin 4)
- Podxl2 (podocalyxin-like 2)
- Pom121 (POM121 transmembrane nucleoporin)
- Prag1 (PEAK1 related kinase activating pseudokinase 1)
- Prr35 (proline rich 35)
- Prss12 (serine protease 12)
- Psd3 (pleckstrin and Sec7 domain containing 3)
- Rab26 (RAB26, member RAS oncogene family)
- Rapgef4 (Rap guanine nucleotide exchange factor 4)
- Rasl10b (RAS-like, family 10, member B)
- Rbfox1 (RNA binding fox-1 homolog 1)
- RF00001
- Rgs2 (regulator of G-protein signaling 2)
- Rims1 (regulating synaptic membrane exocytosis 1)
- Rlbp1 (retinaldehyde binding protein 1)
- Rmnd5b (required for meiotic nuclear division 5 homolog B)
- Rpl13a (ribosomal protein L13A)
- Rpl21 (ribosomal protein L21)
- Rpl26 (ribosomal protein L26)
- Rpl3 (ribosomal protein L3)
- Rpl31 (ribosomal protein L31)
- Rpl35 (ribosomal protein L35)
- Rpl37-ps5 (ribosomal protein L37, pseudogene 5)
- Rpl37a (ribosomal protein L37A)
- Rpl9-ps31 (ribosomal protein L9, pseudogene 31)
- Rplp0 (ribosomal protein lateral stalk subunit P0)
- Rps18l1 (ribosomal protein S18-like 1)
- Rps19l2 (ribosomal protein S19 like 2)
- Rps2 (ribosomal protein S2)
- Rps23 (ribosomal protein S23)
- Rps27 (ribosomal protein S27)
- Rps29-ps15 (ribosomal protein S29, pseudogene 15)
- Rps5 (ribosomal protein S5)
- Rps8 (ribosomal protein S8)
- Rps9 (ribosomal protein S9)
- RT1-A1 (RT1 class Ia, locus A1)
- Rxrg (retinoid X receptor gamma)
- Sema3a (semaphorin 3A)
- Shc3 (SHC adaptor protein 3)
- Slc13a3 (solute carrier family 13 member 3)
- Slc24a4 (solute carrier family 24 member 4)
- Slco1a4 (solute carrier organic anion transporter family, member 1a4)
- Smad3 (SMAD family member 3)
- Sptbn2 (spectrin, beta, non-erythrocytic 2)
- St18 (ST18 C2H2C-type zinc finger transcription factor)
- Stard9 (StAR-related lipid transfer domain containing 9)
- Tenm2 (teneurin transmembrane protein 2)
- Tpt1 (tumor protein, translationally-controlled 1)
- Trdn (triadin)
- Wipi1 (WD repeat domain, phosphoinositide interacting 1)
- Ythdf3 (YTH N6-methyladenosine RNA binding protein F3)
- Zfp536 (zinc finger protein 536)
